# BAX

Organism: Homo sapiens
Source: miEAA, NPInter mature

microRNAs (53):
- hsa-miR-765
- hsa-miR-98-5p
- hsa-miR-520d-3p
- hsa-miR-548d-3p
- hsa-miR-637
- hsa-miR-548c-3p
- hsa-miR-548n
- hsa-miR-524-3p
- hsa-miR-2278
- hsa-miR-4270
- hsa-miR-2861
- hsa-miR-149-3p
- hsa-miR-548w
- hsa-miR-525-3p
- hsa-miR-3125
- hsa-miR-27a-3p
- hsa-miR-214-3p
- hsa-miR-3148
- hsa-miR-298
- hsa-miR-548b-3p
- hsa-miR-1321
- hsa-miR-128-3p
- hsa-miR-559
- hsa-miR-665
- hsa-miR-27b-3p
- hsa-miR-605-5p
- hsa-miR-548h-5p
- hsa-miR-124-3p
- hsa-miR-3192-5p
- hsa-miR-1207-3p
- hsa-miR-34c-3p
- hsa-miR-449b-3p
- hsa-miR-662
- hsa-miR-1827
- hsa-miR-1180-3p
- hsa-miR-455-3p
- hsa-miR-218-2-3p
- hsa-miR-520a-3p
- hsa-miR-30b-3p
- hsa-miR-506-3p
- hsa-miR-513a-3p
- hsa-miR-34a-3p
- hsa-miR-548j-5p
- hsa-miR-4291
- hsa-miR-761
- hsa-miR-365a-3p
- hsa-miR-1294
- hsa-miR-548a-5p
- hsa-miR-3180-3p
- hsa-miR-3132
- hsa-miR-548i
- hsa-miR-449a
- hsa-miR-542-3p
